# Loss of ability to walk

Organism: Homo sapiens
Source: DisGeNET, all sources
Class: Finding

Score 0.1 to 0.3 (37):
- ADAR (adenosine deaminase RNA specific)
- COL6A1 (collagen type VI alpha 1 chain)
- CRAT (carnitine O-acetyltransferase)
- DES (desmin)
- ERBB4 (erb-b2 receptor tyrosine kinase 4)
- GALC (galactosylceramidase)
- LRP5 (LDL receptor related protein 5)
- MAPT (microtubule associated protein tau)
- MECP2 (methyl-CpG binding protein 2)
- MT-ATP6 (mitochondrially encoded ATP synthase 6)
- PLEC (plectin)
- SDHA (succinate dehydrogenase complex flavoprotein subunit A)
- SDHB (succinate dehydrogenase complex iron sulfur subunit B)
- SDHD (succinate dehydrogenase complex subunit D)
- DYSF (dysferlin)
- LARGE1 (LARGE xylosyl- and glucuronyltransferase 1)
- KMT2B (lysine methyltransferase 2B)
- DNAJB6 (DnaJ heat shock protein family (Hsp40) member B6)
- POMT1 (protein O-mannosyltransferase 1)
- POPDC1 (popeye domain cAMP effector 1)
- AP4S1 (adaptor related protein complex 4 subunit sigma 1)
- NUP62 (nucleoporin 62)
- GMPPB (GDP-mannose pyrophosphorylase B)
- POMT2 (protein O-mannosyltransferase 2)
- RRM2B (ribonucleotide reductase regulatory TP53 inducible subunit M2B)
- VAC14 (VAC14 component of PIKFYVE complex)
- KLHL9 (kelch like family member 9)
- TWNK (twinkle mtDNA helicase)
- IRF2BPL (interferon regulatory factor 2 binding protein like)
- FKRP (fukutin related protein)
- FA2H (fatty acid 2-hydroxylase)
- SPG11 (SPG11 vesicle trafficking associated, spatacsin)
- HYCC1 (hyccin PI4KA lipid kinase complex subunit 1)
- REPS1 (RALBP1 associated Eps domain containing 1)
- KCTD7 (potassium channel tetramerization domain containing 7)
- RNASEH1 (ribonuclease H1)
- SDHAF1 (succinate dehydrogenase complex assembly factor 1)

UMLS: C1849097
